Organism: Homo sapiens
Source: miEAA, GO Annotations indirect mature

microRNAs (150):
hsa-let-7a-5p, hsa-let-7b-5p, hsa-let-7c-5p, hsa-let-7d-5p, hsa-miR-101-3p, hsa-miR-103a-3p, hsa-miR-106a-3p, hsa-miR-107, hsa-miR-1184, hsa-miR-1207-3p, hsa-miR-122-5p, hsa-miR-1238-5p, hsa-miR-1245b-5p, hsa-miR-125b-2-3p, hsa-miR-1263, hsa-miR-1289, hsa-miR-1297, hsa-miR-130a-3p, hsa-miR-130b-3p, hsa-miR-143-5p, hsa-miR-1468-3p, hsa-miR-148a-3p, hsa-miR-148b-3p, hsa-miR-150-5p, hsa-miR-152-3p,
hsa-miR-154-5p, hsa-miR-15a-5p, hsa-miR-15b-5p, hsa-miR-16-5p, hsa-miR-183-5p, hsa-miR-186-3p, hsa-miR-18a-5p, hsa-miR-18b-3p, hsa-miR-192-5p, hsa-miR-195-5p, hsa-miR-19a-3p, hsa-miR-19b-3p, hsa-miR-200a-3p, hsa-miR-21-5p, hsa-miR-215-5p, hsa-miR-216b-3p, hsa-miR-218-5p, hsa-miR-221-3p, hsa-miR-222-3p, hsa-miR-223-5p, hsa-miR-26a-5p, hsa-miR-26b-5p, hsa-miR-296-3p, hsa-miR-29a-3p, hsa-miR-29c-3p,
hsa-miR-301a-3p, hsa-miR-301b-3p, hsa-miR-31-3p, hsa-miR-3135b, hsa-miR-3142, hsa-miR-3157-3p, hsa-miR-3198, hsa-miR-320a-3p, hsa-miR-335-5p, hsa-miR-34a-5p, hsa-miR-3606-3p, hsa-miR-3613-3p, hsa-miR-3652, hsa-miR-3666, hsa-miR-374a-5p, hsa-miR-376a-5p, hsa-miR-377-5p, hsa-miR-378j, hsa-miR-382-5p, hsa-miR-3922-5p, hsa-miR-3927-5p, hsa-miR-3928-3p, hsa-miR-409-3p, hsa-miR-425-5p, hsa-miR-4282,
hsa-miR-4294, hsa-miR-4295, hsa-miR-4309, hsa-miR-4430, hsa-miR-4457, hsa-miR-4465, hsa-miR-4477a, hsa-miR-4481, hsa-miR-4534, hsa-miR-454-3p, hsa-miR-454-5p, hsa-miR-4658, hsa-miR-4695-3p, hsa-miR-4705, hsa-miR-4745-5p, hsa-miR-4758-5p, hsa-miR-484, hsa-miR-497-5p, hsa-miR-498-5p, hsa-miR-5001-3p, hsa-miR-5008-3p, hsa-miR-504-3p, hsa-miR-5089-5p, hsa-miR-511-3p, hsa-miR-513a-3p,
hsa-miR-513b-5p, hsa-miR-513c-3p, hsa-miR-519a-3p, hsa-miR-519b-3p, hsa-miR-519c-3p, hsa-miR-548aj-5p, hsa-miR-548aw, hsa-miR-548f-5p, hsa-miR-548g-5p, hsa-miR-548x-5p, hsa-miR-5580-3p, hsa-miR-5693, hsa-miR-5698, hsa-miR-5701, hsa-miR-574-5p, hsa-miR-581, hsa-miR-582-5p, hsa-miR-586, hsa-miR-603, hsa-miR-615-3p, hsa-miR-619-5p, hsa-miR-6499-3p, hsa-miR-6506-5p, hsa-miR-6513-3p, hsa-miR-6514-5p,
hsa-miR-665, hsa-miR-6737-3p, hsa-miR-6747-3p, hsa-miR-6778-3p, hsa-miR-6790-5p, hsa-miR-6791-3p, hsa-miR-6800-5p, hsa-miR-6812-3p, hsa-miR-6829-3p, hsa-miR-6836-3p, hsa-miR-6839-5p, hsa-miR-6867-5p, hsa-miR-6887-3p, hsa-miR-6889-3p, hsa-miR-7157-3p, hsa-miR-8062, hsa-miR-8069, hsa-miR-8082, hsa-miR-8485, hsa-miR-874-3p, hsa-miR-877-3p, hsa-miR-9-5p, hsa-miR-92a-3p, hsa-miR-93-5p, hsa-miR-98-5p

microRNA set: tRNA catabolic process (GO:0016078)
